Organism: Mus musculus
Source: Gene Ontology annotations
Aspect: cellular component
Evidence codes: IBA biological aspect of ancestor; IDA direct assay; IEA electronic annotation; IGI genetic interaction; ISO sequence orthology; ISS sequence or structural similarity; NAS non-traceable author statement

Genes annotated directly (6):
- Ppp3cc (protein phosphatase 3, catalytic subunit, gamma isoform): part of, NAS PMID:11123943; IDA (part of testis) PMID:1325794; IDA PMID:26429887; IGI with Ppp3r2 PMID:26429887; 1 more
- Ppp3cb (protein phosphatase 3, catalytic subunit, beta isoform): part of, NAS PMID:11123943; ISS; IBA; IEA; 1 more
- Itpr1 (inositol 1,4,5-trisphosphate receptor 1): part of, IDA (part of brain) PMID:12617961
- Ppp3r1: part of, NAS PMID:11123943; IDA PMID:26794871; IBA; IEA; 1 more
- Ppp3ca (protein phosphatase 3, catalytic subunit, alpha isoform): part of, NAS PMID:11123943; IDA (part of brain) PMID:12617961; IDA PMID:26794871; IBA; 1 more
- Ppp3r2: part of, NAS PMID:11123943; IDA (part of testis) PMID:1325794; IDA PMID:26429887; IGI with Ppp3cc PMID:26429887; 2 more

GO term: calcineurin complex
A heterodimeric calcium ion and calmodulin dependent protein phosphatase composed of catalytic and regulatory subunits; the regulatory subunit is very similar in sequence to calmodulin.
Identifier: GO:0005955
Synonyms: protein phosphatase type 2B complex
Parent terms: is a protein serine/threonine phosphatase complex; is a intracellular protein-containing complex
